# mechanosensitive monoatomic cation channel activity

Organism: Homo sapiens
Source: Gene Ontology annotations
Aspect: molecular function
Evidence codes: IBA biological aspect of ancestor; IDA direct assay; IEA electronic annotation; ISS sequence or structural similarity

Enables the transmembrane transfer of a monoatomic cation by a channel that opens in response to a mechanical stress.

Genes annotated directly (4):
- PIEZO1 (piezo type mechanosensitive ion channel component 1 (Er blood group)): enables, IDA PMID:25955826; IBA
- PIEZO2 (piezo type mechanosensitive ion channel component 2): enables, ISS; IBA
- TMEM150C (transmembrane protein 150C): enables, ISS; IEA
- TMEM63B (transmembrane protein 63B): enables, IDA PMID:38127458

Further genes annotated to more specific terms (4):
KCNK2 KCNK4 TRPV4 KCNK10

Identifier: GO:0140135
Synonyms: mechanically-gated cation channel activity
Parent terms: is a monoatomic cation channel activity; is a mechanosensitive monoatomic ion channel activity
Child terms with annotated genes: stretch-activated, monoatomic cation-selective, calcium channel activity (1); mechanosensitive potassium channel activity (3)
